iModulon: Noise – S1210 iModulon
Species: Bacillus subtilis 168
Database: iModulonDB, dataset nicolas
Function: Noisy independent transcript S1210
Category: Uncharacterized
Method: independent component analysis of an RNA expression compendium
Expression variance explained: 0.23%

Member genes:
- S1210 (new_3246432_3246527): 5'UTR of mrpA
